Organism: Mus musculus
Source: miEAA, GO Annotations indirect mature

microRNAs (24):
- mmu-miR-26a-5p
- mmu-miR-466i-5p
- mmu-miR-541-5p
- mmu-miR-5124a
- mmu-miR-34b-5p
- mmu-miR-199a-5p
- mmu-miR-3473a
- mmu-miR-149-5p
- mmu-miR-425-5p
- mmu-miR-15a-5p
- mmu-miR-882
- mmu-miR-1943-5p
- mmu-miR-185-5p
- mmu-miR-17-5p
- mmu-miR-362-5p
- mmu-miR-883b-5p
- mmu-miR-1897-5p
- mmu-miR-9-5p
- mmu-miR-324-3p
- mmu-miR-223-3p
- mmu-miR-129-5p
- mmu-miR-466k
- mmu-miR-466d-5p
- mmu-miR-466l-5p

microRNA set: regulation of SA node cell action potential (GO:0098907)
